# preribosome

Organism: Arabidopsis thaliana
Source: Gene Ontology annotations
Aspect: cellular component
Evidence codes: IEA electronic annotation

Any complex of pre-rRNAs, ribosomal proteins, and associated proteins formed during ribosome biogenesis.

Genes annotated directly (1):
- AT1G23280 (MAK16 protein-like protein): part of, IEA

Further genes annotated to more specific terms (72):
- AT1G06720 (P-loop containing nucleoside triphosphate hydrolases superfamily protein)
- AT1G10490 (GNAT acetyltransferase (DUF699))
- AT1G26530 (PIN domain-like family protein)
- AT1G29320 (Transducin/WD40 repeat-like superfamily protein)
- AT1G31660 (bystin-like protein)
- AT1G48830 (Ribosomal protein S7e family protein)
- AT1G69070 (nucleolar-like protein)
- AT1G77030 (putative DEAD-box ATP-dependent RNA helicase 29)
- AT2G01640 (ribosome biogenesis protein)
- AT2G18220 (Noc2p family)
- AT2G37990 (ribosome biogenesis regulatory protein (RRS1) family protein)
- AT2G40360 (Transducin/WD40 repeat-like superfamily protein)
- AT2G46230 (PIN domain-like family protein)
- AT3G02560 (Ribosomal protein S7e family protein)
- AT3G05060 (NOP56-like pre RNA processing ribonucleoprotein)
- AT3G06530 (ARM repeat superfamily protein)
- AT3G10530 (Transducin/WD40 repeat-like superfamily protein)
- AT3G11964 (RIBOSOMAL RNA PROCESSING 5)
- AT3G12860 (NOP56-like pre RNA processing ribonucleoprotein)
- AT3G21540 (transducin family protein / WD-40 repeat family protein)
- AT3G22660 (rRNA processing protein-like protein)
- AT3G24080 (KRR1 family protein)
- AT3G28230 (something about silencing protein)
- AT3G49990 (Low temperature viability protein)
- AT3G51270 (protein serine/threonine kinase)
- AT3G57000 (nucleolar essential protein-like protein)
- AT3G57940 (GNAT acetyltransferase (DUF699))
- AT3G60770 (Ribosomal protein S13/S15)
- AT4G02400 (U3 ribonucleoprotein (Utp) family protein)
- AT4G04940 (transducin family protein / WD-40 repeat family protein)
- AT4G25730 (FtsJ-like methyltransferase family protein)
- AT4G28200 (U3 small nucleolar RNA-associated-like protein)
- AT4G30990 (ARM repeat superfamily protein)
- AT4G31420 (Zinc finger protein 622)
- AT5G06360 (Ribosomal protein S8e family protein)
- AT5G08420 (RNA-binding KH domain-containing protein)
- AT5G08600 (U3 ribonucleoprotein (Utp) family protein)
- AT5G14050 (Transducin/WD40 repeat-like superfamily protein)
- AT5G14520 (pescadillo-like protein)
- AT5G15550 (Transducin/WD40 repeat-like superfamily protein)
- AT5G16130 (Ribosomal protein S7e family protein)
- AT5G20160 (Ribosomal protein L7Ae/L30e/S12e/Gadd45 family protein)
- AT5G20600 (ribosomal RNA processing-like protein)
- AT5G22100 (RNA cyclase family protein)
- AT5G27120 (NOP56-like pre RNA processing ribonucleoprotein)
- AT5G27140 (NOP56-like pre RNA processing ribonucleoprotein)
- AT5G36980 (U3 small nucleolar RNA-associated protein)
- AT5G38720 (ribosomal RNA-processing 7 protein)
- AT5G41190 (RNA-binding NOB1-like protein)
- AT5G52490 (Fibrillarin family protein)
- AT5G61330 (rRNA processing protein-like protein)
- AT5G66540 (U3 small nucleolar ribonucleoprotein)
- EDA14 (embryo sac development arrest 14)
- EDA7 (embryo sac development arrest 7)
- EMB2271 (Transducin/WD40 repeat-like superfamily protein)
- EMB2762 (CCAAT-binding factor)
- EMB2777 (Sas10/U3 ribonucleoprotein (Utp) family protein)
- FIB1 (fibrillarin 1)
- FIB2 (fibrillarin 2)
- FZF (Zinc finger protein 622)
- IMP4 (Ribosomal RNA processing Brix domain protein)
- MEE21 (PIN domain-like family protein)
- MEE49 (Ribosomal RNA processing Brix domain protein)
- NOF1 (U3 small nucleolar RNA-associated protein)
- NOP56 (NOP56-like pre RNA processing ribonucleoprotein)
- PPAN (PETER PAN-like protein)
- PUM23 (pumilio 23)
- PWP2 (periodic tryptophan protein 2)
- RBL
- RPS13A (ribosomal protein S13A)
- TOZ (Transducin family protein / WD-40 repeat family protein)
- YAO (Transducin/WD40 repeat-like superfamily protein)

Identifier: GO:0030684
Parent terms: is a ribonucleoprotein complex
Child terms with annotated genes: 90S preribosome (19); preribosome, large subunit precursor (16); preribosome, small subunit precursor (9); small-subunit processome (48)
